microRNA set: hsa00350 Tyrosine metabolism
Species: Homo sapiens
Database: miEAA, miRWalk Pathways mature

microRNAs (36):
hsa-miR-22-3p hsa-miR-106b-5p hsa-let-7a-5p hsa-miR-1-3p hsa-miR-145-5p hsa-miR-484 hsa-let-7b-5p hsa-miR-7-5p hsa-miR-92a-3p hsa-miR-192-5p hsa-miR-34a-5p hsa-miR-30a-5p hsa-miR-186-5p hsa-miR-155-5p hsa-miR-132-3p hsa-miR-335-5p hsa-miR-93-5p hsa-let-7d-5p hsa-miR-9-5p hsa-miR-320a-3p hsa-miR-148b-3p hsa-miR-196a-5p hsa-miR-26b-5p hsa-miR-375-3p hsa-miR-744-5p
hsa-miR-451a hsa-miR-342-3p hsa-miR-93-3p hsa-miR-423-3p hsa-miR-769-5p hsa-miR-181a-5p hsa-miR-215-5p hsa-miR-24-3p hsa-miR-16-5p hsa-miR-124-3p hsa-miR-17-3p
